Organism: Pseudomonas aeruginosa PAO1
Source: Gene Ontology annotations
Aspect: molecular function
Evidence codes: IEA electronic annotation

Genes annotated directly: enables, IEA (9):
- spuD (putrescine ABC transporter substrate-binding protein SpuD)
- PA0203 (ABC transporter)
- PA0295
- potD
- PA0323 (ABC transporter)
- PA1410 (spermidine/putrescine-binding protein)
- spuE (spermidine ABC transporter substrate-binding protein SpuE)
- PA2711 (spermidine/putrescine-binding protein)
- PA2592 (spermidine/putrescine-binding protein)

Further genes annotated to more specific terms (4):
PA4985, PA0604, PA5301, PA0602

GO term: polyamine binding
Binding to a polyamine, an organic compound containing two or more amino groups.
Identifier: GO:0019808
Parent terms: is a amine binding
Child terms with annotated genes: spermidine binding (12); putrescine binding (13)
